hematopoietic progenitor cell differentiation
Sus scrofa, Gene Ontology annotations

The process in which precursor cell type acquires the specialized features of a hematopoietic progenitor cell, a class of cell types including myeloid progenitor cells and lymphoid progenitor cells.

Identifier: GO:0002244
Synonyms: haematopoietic progenitor cell differentiation; haemopoietic progenitor cell differentiation; hemopoietic progenitor cell differentiation
Parent terms: is a cell differentiation; part of hemopoiesis
Child terms with annotated genes: lymphoid progenitor cell differentiation (3); hematopoietic stem cell differentiation (6)
Aspect: biological process
Evidence codes: IBA biological aspect of ancestor; IEA electronic annotation; ISS sequence or structural similarity

Genes annotated directly (2):
- INHBA (inhibin subunit beta A): involved in, ISS; IEA
- TGFB1 (transforming growth factor beta 1): involved in, ISS; IEA

Genes annotated directly: involved in, IBA (4):
- ARMC6 (armadillo repeat containing 6)
- KIT (KIT proto-oncogene, receptor tyrosine kinase)
- TMEM190 (transmembrane protein 190)
- TNFRSF13B (TNF receptor superfamily member 13B)

Genes annotated directly: involved in, IEA (7):
ATF2, BLOC1S2, FSTL3, MIXL1, PTPRC, SBDS, SFRP1

Further genes annotated to more specific terms (7):
BATF, MLLT3, HOXB4, SOX4, SP7, SHH, UFL1
